# positive regulation of synapse structural plasticity

Organism: Gallus gallus
Source: Gene Ontology annotations
Aspect: biological process
Evidence codes: IEA electronic annotation

Any process that activates, maintains or increases the frequency, rate or extent of synaptic structural plasticity.

Genes annotated directly (1):
- CAMK1 (calcium/calmodulin dependent protein kinase I): involved in, IEA

Identifier: GO:0051835
Synonyms: up regulation of synapse structural plasticity; up-regulation of synapse structural plasticity; upregulation of synapse structural plasticity
Parent terms: is a positive regulation of cellular component organization; is a regulation of synapse structural plasticity
